# DICER1 syndrome

Organism: Homo sapiens
Source: DISEASES (Jensen lab), knowledge channel; confidence from 1 to 5

A syndrome that is characterized by an increased risk of developing pleuropulmonary blastoma, multinodular goiter, ovarian Sertoli-Leydig cell tumors, and/or other types of tumors, and that has material basis in heterozygous mutation in the DICER1 gene on chromosome 14q32. Mutations of the gene encoding the endoribonuclease, Dicer, disrupts the biogenesis and processing of miRNAs with subsequent disruption in control of gene expression.

Genes annotated directly (1):
- DICER1 (dicer 1, ribonuclease III): confidence 5, MedlinePlus

Identifier: DOID:0081063
Synonyms: Pleuro-pulmonary blastoma familial tumor susceptibility; Pleuro-pulmonary blastoma familial tumor susceptibility syndrome; Pleuropulmonary blastoma familial tumor susceptibility syndrome; PPB familial tumor susceptibility syndrome
Parent terms: is a autosomal dominant disease; is a syndrome; is a pulmonary blastoma
